Organism: Homo sapiens
Source: Harmonizome dataset COSMIC Cell Line Gene CNV Profiles
Set type: cell line
Association: gene-cell line associations by copy number variation of gene across cell lines
Measurement: copy number variation by microarray

High copy number (199):
LEP, MIR129-1, LRRC4, IMPDH1, GARIN1B, GARIN1A, IRF5, ATP6V1F, HILPDA, RBM28, METTL2B, MGC27345, PRRT4, CALU, MIR593, FLNC, LOC100130705, KCP, OPN1SW, CCDC136, KRTAP4-3, SND1-IT1, KRTAP4-1, KRTAP4-2, KRTAP4-5,
KRTAP4-4, GCC1, KRTAP4-6, ARF5, KRTAP4-12, KRTAP9-1, FSCN3, ZNF800, PAX4, SND1, KRTAP16-1, MIR592, KRT33A, KRTAP29-1, KRTAP9-8, KRTAP9-9, KRT34, KRTAP17-1, KRTAP9-4, KRTAP9-3, KRTAP9-2, RARA, CDC6, RAPGEFL1, FOXP2,
WIPF2, MSL1, NCOA2, CASC3, XKR9, LACTB2, LY96, ELOC, TMEM70, UBE2W, TRAM1, LOC286190, RPL7, TERF1, SBSPON, LOC392232, TRPA1, RDH10, NR1D1, STAU2-AS1, ARL5C, STAU2, MSC, RIPK2, MIR4661,
LOC100130301, ZFHX4-AS1, PLXDC1, KCNB2, HNF4G, MIR5681A, MIR2052, GDAP1, ZFHX4, OSGIN2, FLJ39080, PEX2, JPH1, OTUD6B, MIR5681B, SLC26A7, DCAF4L2, CACNB1, PIP4P2, RPL19, STAC2, NBN, CALB1, DECR1, THRA,
LOC101241902, CNBD1, IL7, PKIA, ZC2HC1A, STMN2, CSF3, SNORD124, HEY1, PSMD3, MED24, MED1, FBXL20, MRPS28, TPD52, ZBTB10, MIR5708, LRRC3C, GSDMA, ZNF704, ORMDL3, GSDMB, CDK12, ZPBP2, EIF3H,
NEUROD2, LINC00536, PPP1R1B, SLC30A8, MED30, TNFRSF11B, MAL2, STARD3, COLEC10, TCAP, ENPP2, TAF2, PNMT, DSCC1, CCN3, SAMD12-AS1, ERBB2, GRB7, PGAP3, EXT1, MIEN1, MIR4728, IKZF3, ZHX2, SAMD12,
SACK1A, SACK1A-AS1, DERL1, DEPTOR, C8orf76, MIR4663, RNF139, KLHL38, ZHX1, FBXO32, HAS2-AS1, ATAD2, NTAQ1, SNTB1, MTBP, TYW2, HAS2, NDUFB9, TATDN1, MTSS1, ANXA13, TMEM65, FER1L6-AS1, MRPL13, COL14A1,
FAM91A1, SNORA31, FER1L6, KRTAP9-6, KRT33B, GRM8, PCAT1, PPDPFL, SNAI2, MIR1206, LRRC69, LOC100132891, MIR1205, MIR1207, NECAB1, TMEM64, MMP16, LINC02912, CCAT1, POU5F1B, MIR2053, CSMD3, TRPS1, PVT1

Low copy number (36):
ZNF66, ZNF626, ZNF431, LINC00664, ZNF100, ZNF430, ZNF43, ZNF714, ZNF493, ZNF738, ZNF85, ZNF708, LOC641367, ZNF429, RPSA2, ZNF681, ZNF726, HAVCR1P1, ZNF675, ZNF208, ZNF91, ZNF98, ZNF724, ZNF729, ZNF676,
ZNF257, ZNF254, ZNF99, ZNF492, ZNF730, ZNF728, CDH3, CDH1, ZNF737, ZNF826P, BTNL3

Gene set: AU565
